Primary T cells from cord blood (part 2 of 2)
Homo sapiens, Harmonizome dataset Roadmap Epigenomics Cell and Tissue DNA Methylation Profiles

Set type: cell type or tissue
Association: gene-cell type or tissue associations by differential methylation of gene across cell types and tissues
Measurement: DNA methylation by bisulfite sequencing, MeDIP-seq, or MRE-seq

High dna methylation, continued:
DNAJC4, MOB2, RTKN2, LOC339975, SLC6A15, PABPN1, SPAG5-AS1, CADM1, RSKR, NEDD4, BCL9L, DNAJC3, PPA1, LRATD2, MIR200A, PYCR1, TMED8, ZNF570, FAM163A, DIP2C, BRDT, CRTC2, FCHSD1, RPL37, CCN1,
SLBP, YIF1B, LINC00473, MR1, PRKAR2A, DDRGK1, C1QA, UGCG, SOWAHC, SLC2A5, TP53, TLX1, ST8SIA3, GUSBP11, HMBOX1, LMTK3, UNC93B1, CHST14, FER, AZIN1, ST7, GALR1, MMP28, USP14, ARHGAP19-SLIT1,
JMJD1C, LINC00229, DAAM2, UQCC4, KBTBD2, ZBED5-AS1, SOWAHA, SAMD14, COX4I1, SHISA3, DACT3-AS1, NEUROG1, CLTB, FGF19, SATB2, PIP4P1, DIPK2B, FOS, LINC00208, YAF2, EMX2OS, KHDRBS2, MYEF2, PEX16, SNRNP35,
TIGD5, PRXL2C, FERD3L, ARPP21, SDE2, SCAF11, ARFGEF1, RBMS3, CASKIN2, FIZ1, SOAT2, UBE2V2, RFX4, GPC6, BIN3, PPP1R9B, NLRP1, PPFIBP2, TEX14, CDADC1, SRR, LHX2, ANKRD33, UQCRHL, SDCBP2,
MCHR1, ARPIN-AP3S2, MTRES1, MED12L, ANXA8, SPATA4, BHLHE23, MEIOC, CABIN1, TNK2, KCNK1, SPARC, SPRYD3, TBC1D29P, CKM, GSS, ARID5A, RARA, PAK6, GID4, CNTN3, ART5, VPS54, KDM3A, MGAT4C,
EIF3M, TLR2, HLA-DPB1, KCNJ5-AS1, LOC100507501, CRYL1, POU4F3, MIR4479, CLCNKB, JSRP1, PDE8A, MGAT4B, ALG2, GID8, SRSF3, POU4F2, TMEM179, ASCL2, NMT1, PICALM, NRXN3, PDE12, SLC24A2, LRRC8D, FRMD5,
MIR9-2HG, ZMIZ1, HOTTIP, LOC388849, CD58, NPNT, LARGE2, ANKRD18DP, GATA6, MIR548I4, LIM2, EPN3, SLC25A15, RASSF10, TBX6, CCDC102A, SLC29A4, CFAP95, DPEP1, SCYL2, DEPDC4, PKMYT1, RNF217, ELAVL3, IER3IP1,
COL17A1, EGFLAM, SFRP2, PPP1R12A, SHANK1, ZNF200, GPR158-AS1, UBTF, CDK9, GADD45GIP1, VMP1, COX19, GNB4, ATP1B2, CARHSP1, ALG1, MEST, CALCR, RHBDD1, HRC, DLEU1, ALOX12, ARG2, HAPLN4, MSANTD2,
RHEX, UBE2Q2P1, CHDH, SLC35A5, HOXC9, LINC00933, PNPLA6, CFC1B, HARS1, GTF2I, SPON1, NCK2, SVEP1, SLC16A1, DMRT2, PLCL2, CCM2, H3C7, PYDC1, SIGMAR1, TWSG1, TSEN54, LOC339529, LOC100506122, TRNT1,
SLC49A3, ITGB7, GPR6, GGCT, INSM1, HOXA10-HOXA9, LOC148413, SNX25, TBC1D10B, SLC25A28, GPRC5A, LCOR, OSGIN2, MEX3A, HPGD, SLC5A7, TRIM33, PRKAG2-AS1, ATP2B1-AS1, ARAP1, LINC00324, ZNF205-AS1, FARP2, RUNX1T1, IFT81,
TAFA2, BCL10, KLRG2, LOC646626, TRADD, FKBP4, LINC00482, TIGAR, MT2A, TMEM47, NGLY1, BMS1P4, PRR7-AS1, AGAP5, CARMIL2, TMEM116, GGPS1, AAGAB, MSI1, MIIP, ITPRIPL1, ERCC1, KCNK2, UBA52, DLG4,
SELENOV, MAPKBP1, TRIM61, MAGEE1, G3BP1, TRPM3, MIR1224, SPMIP2, AURKA, SLC38A8, HES2, EGR4, NUFIP1, LYPD1, SYTL1, RPL18, RGL4, C8orf82, STXBP1, USP27X, SHC1, KIAA1549, ITGA4, RELA, MKLN1,
VPS41, ZNF534, RCOR2, FSCN1, WWC2, CARTPT, FRRS1, CD63, NPAS4, ERLIN1, ZNF716, CITED2, CTNNAL1, SLC27A3

Low dna methylation (1673):
LOC441204, RLF, REREP3, SEZ6L, B3GAT3, LPCAT4, CLEC18A, ACSS1, TMC5, ADCY6, ELAC2, PLA2G2E, NUP188, CSNK1G1, SERPINB6, EZR, LINC00639, TSPAN11, DHRS13, TPD52L1, SSX2IP, ARCN1, SUZ12P1, FAT2, BCL2L14,
HSD11B2, PDPR, GLUL, TSPYL6, MIR4304, RPSAP52, FMO9P, PLEKHF1, KLK7, FBXL21P, KIAA1217, KIAA1210, KLK15, FBXW10B, ALKBH1, TEKT5, EFHD2, TCEANC2, HCK, C2CD4A, PREP, USF3, PEBP1, LPAL2, TREH,
CD52, ATAD5, RPS6KB2, ST6GAL1, POLR3A, LOC285692, BASP1-AS1, HOOK1, EFCAB6-AS1, DNAJC16, SCML4, NUP210, DGCR8, LOC644936, GATAD2A, HEATR5A, SAP30BP, AMIGO1, MYO3B, IGFBP5, GNA14, GTF2F1, OSER1-DT, LDLR, CTNNBIP1,
CCDC159, TMCC3, LOC100130964, ZNF365, MSL2, APOD, SLC25A53, NSD1, TMEM273, TBPL2, KRT16, NGFR, LOC100129550, PTPN3, MAGEB17, ARL16, F2R, NTSR2, MAEA, CDH2, RAB8B, USP33, USP34, XYLT1, PIK3R5,
NDUFAF2, NIPSNAP1, MSL3, MSLN, MAGEA12, THEM6, SYNRG, GEMIN2, DNAJB1, ATP6V1C2, MIR137HG, TSC1, DNAH6, LANCL2, MYOZ3, IL17F, CACNG3, PRDX5, APCDD1, ADAMTS12, CACNA1C-AS1, EYA3, RHOH, RASGRF2, PRPF18,
TMEM223, EFR3B, PVALB, BTBD17, WAC, NTMT1, EMC9, EMC4, MEAK7, MIMT1, BCRP3, TRIB2, KANSL1, UPP1, PRDM1, RAD52, FNDC3A, ZNF879, CYP27B1, CSAG4, DNAJA2, BMP4, NALF1, CRYGN, MIR202,
NOC4L, ADAMTS20, EVL, ARRDC2, COX16, FBXW8, C1orf146, SENP3, RAPSN, NAA15, C11orf86, SNTB1, MFAP4, GYPC, DIRAS3, LBH, MIR3618, CRSP8P, ARMC6, MPPE1, CDC42, DPYS, HSD3B7, SCAPER, AVEN,
ERMP1, PSMC1, FN3KRP, TMEM177, MCM4, CFAP276, SH2D6, WTAP, IQCK, AMBRA1, ARMH1, LAMC3, TNNT2, SMUG1, LRTOMT, PPP1R2B, ATG9B, LOC145783, CRB1, TENT5B, ANKRD27, ANKRD29, MOCS1, AGMAT, ADGRE2,
FBXL8, TRA, TRD, LNP1, ZNF500, ZBTB2, GCLC, DTL, ATP6V1H, H2BW2, RNF10, PAPLN, RETSAT, KHDRBS1, SRC, SRL, GBE1, DKFZP434J0226, ZDHHC18, HYI, SYNJ2BP-COX16, COX10-DT, PTPRC, PTPRN, PTPRM,
IFIT5, MBD5, SLC25A16, LINC00469, GCAT, MAZ, LOC440311, SP140, CD79B, GFUS, FXYD6-FXYD2, CATSPER1, POLR2E, LOC283683, GLS, DEPTOR, SENP3-EIF4A1, CENPP, ARID4A, BLTP1, MYH16, PDE1C, POM121L10P, ATP2B4, CACNG4,
BAK1, ST3GAL1, GINS4, C2, MINAR1, WBP1L, TNPO2, DLK1, TTC7A, DUSP13B, SYT13, KAT6B, LY6E, MYL10, GOLM1, TMEM192, BDKRB2, ASB3, DENND11, BLM, TAPBP, RPL26, CHUK, CEACAM1, LINC00905,
SEMA4B, BNC1, LOC729970, CNNM3, ZNF528, LAT, OPRM1, NIN, GBP6, BTBD7, SLC7A14, DCPS, LAIR2, DNAH10, TCEA2, GLYATL3, SLC7A11-AS1, CIB4, CEP95, KCNIP1, DPP10, C1QTNF7, MYH3, FAM222A, PPP5C,
ZNF34, TTLL3, ESRRB, CALN1, POM121C, COL18A1-AS2, CDYL2, OBI1-AS1, SYNE2, E2F7, RNF157, NEURL3, ITIH4, BMPR1A, SLC7A1, SVBP, MRPS18A, RNF216, GNA12, GMPR, RASA4CP, ITGAE, USH1C, GTSF1, POLR2A,
TEX41, GIT1, LOC100289561, CHRNA9, CTNNA3, RSBN1L, SLC25A17, RABGEF1, GSN, ZXDB, ZC3HAV1L, LAYN, HS3ST3B1, PPRC1, SLC44A5, NF2, LOC649133, PLOD3, OSM, UBE2I, USP6NL, JAML, CMTM4, GPM6B, ANTKMT,
ANXA13, IFITM3, SCN8A, SUN5, EGLN2, KCNK9, LOC100507156, DNAH5, CNTNAP1, SORD, ZIM3, P2RX2, HCAR3, EDEM1, TFRC, MYL3, SLC1A7, UCK2, DCAF12L2, NR6A1, BCL11B, GRINA, CCDC6, CCDC136, PAN3,
DNTTIP1, SLC35H1, THOC2, CIAO3, HHIP-AS1, GRIK4, PDIA6, THRAP3, TGM6, KATNBL1, SPTB, CLCN4, RETREG1, ASCC1, TENM3, HSPA6, CDH4, CELA3A, CDC25B, SAMHD1, EWSR1, SHFL, RNF26, DOCK5, ACYP2,
FUT8, SLC17A8, COL9A1, KIFC3, RHO, PLSCR4, CD300LG, COASY, GSTT2, PHKA2-AS1, QTGAL, PPP1R26, ANKRD13D, TUBG2, TRIM58, SHD, SIPA1L2, RAD17, NSG2, B4GALT2, IRGM, TUBB8, MUC2, LRRC10B, TMEM131L,
MFSD2A, EPHA6, PPP1R37, PMS2CL, GRK6, FIRRM, RTN3, BICD1, YJU2B, ZNF585B, SLC25A34, TAFA5, MIR5189, DOCK8-AS1, MOK, SLC34A1, TRGC2, TARP, NLRP3, RPS6KL1, AMMECR1, CHRM4, AGPAT4, ITGA6, GABARAPL3,
SYNGR1, TRIM16, KCNH3, STOX1, SYN1, PGS1, SMYD3, ALPK2, MUC17, ATXN7L2, POU2F3, IGSF1, ZNF880, STK40, HTRA1, DNAJC17, FARP1, ZBED4, AGT, ANPEP, DUOX1, ATXN7L1, ADRA2B, ESAM, SLC35E2B,
MAP1S, PI16, UBAP2L, AANAT, LINC00689, LOC401296, CAMKK1, TCF7, ELF3, ABL1, PUF60, UMODL1-AS1, PPM1K, SELENON, NAV2, DRC4, RAB11FIP5, LINC00955, KXD1, PPP1R3F, LOXL3, TPCN1, EMILIN2, FLNC, FNDC3B,
TADA3, PTPN6, CADM3, ECE2, PRMT1, LOC155060, MYBPH, PAX3, ADHFE1, TLL2, LHFPL5, RP1L1, L3MBTL2, LINC00908, LOC400940, PTGIS, CACNB2, NAA60, PTN, SLC7A4, SNX17, DPRX, ZNF578, SLC4A3, DYNC1H1,
TPCN2, LMX1A, TAF1, GLP2R, TXNDC5, GMCL1, TBL1XR1, MAML1, UVSSA, SEMA6B, TMCO6, ADAMTS17, PTGES, DDX51, POP1, ADGRB3, CYS1, FOXK2, ZBP1, FAM193B, GPR31, TAFA3, SPANXC, ADCY9, CLCN6,
BOK-AS1, TBC1D10C, MRPL12, CWC25, N4BP1, TPST1, ATAD3C, AK1, CAPN10, ST6GALNAC2, USP10, RBM47, ATP10A, FGF23, GMEB2, PADI2, HCFC1, LRRN4, NAP1L6P, FGF21, KLHDC4, MAP3K15, RBM33, KCNH5, RPTOR,
CASC3, MAP4K4, PAN3-AS1, ACSBG1, PI4KA, C1GALT1, MT1IP, IRGC, SEMA4D, TANGO2, ESRRG, PPP2R1A, ANP32B, NDE1, CENPO, DCAF15, DHCR7, GUCY2EP, ZNF524, MRGPRG-AS1, SLC35F3, MCFD2, SLC34A2, MLLT10, SLC25A10,
UNC45B, SUB1, ATP8A2, LOC441666, LSS, CDK11A, ALDH1A3, SLC6A5, MAGEB10, TEKT2, ST6GALNAC6, GNG12-AS1, SLC25A2, COMMD7, UNC5D, SDHAF3, CXorf49B, UBE2D2, KDR, MICAL2, CYTH2, FRMD8P1, FGD4, OSBPL3, LOC100652758,
RNH1, CHRNB1, TENM2, THEMIS, SLC16A2, PLCB1, CMPK2, C15orf62, NDUFB6, TZMP1, MARCHF8, LOC400655, CERCAM, PRKCZ, ZNF48, KRT1, CLEC18C, PHKG1, ZFR2, RNPEPL1, GRID1, CHRNA3, NTF4, P3H3, RRP1,
TPT1, ZNF384, LDLRAD4, PROP1, TMEM222, SLC12A7, RNF151, PRMT8, FBXO47, CA7, PITPNM3, CIBAR2, MVP, CUEDC1, TBL1X, ZNF618, SLC41A3, MYO10, HPGDS, MARCHF4, C12orf57, MAGEA8, MAGEA8-AS1, TEAD2, NLN,
TNFAIP8L2-SCNM1, RAB15, MOCOS, DGKA, P2RX3, MYCBPAP, SLC27A4, EIF3G, ITGA5, SERPIND1, PIH1D1, TNFRSF11A, ZRANB3, QTRT1, XRCC3, FAM110D, ARL2-SNX15, ARHGAP8, C2CD2, GAS6-AS1, MTRR, GALE, SNURF, RTP1, PXN-AS1,
RHOT2, CALM3, TBATA, TMEM132C, NPTX2, MEX3D, GPR26, FAM53B, STAG3L3, KIF1C, ZNF204P, MAEL, B3GLCT, SPANXA2-OT1, ZNF133, CNKSR1, UBE2R2, IPCEF1, CNKSR3, RRP1B, OMA1, CYSTM1, SLC4A11, PFDN1, FLT3LG,
NARS2, MED4, SLC24A4, RUNX1, ASCC3, SEC14L4, RAB5C, TFR2, TRERF1, ADCK2, ZNF678, ADD1, GLB1L3, GABRA1, GPR32, MEA1, PPP2R5D, MIR548F5, CRYZL1, FPGT-TNNI3K, LIMD1, DBP, OR2W3, EXT2, BCKDHA,
GARNL3, FAM47A, SERHL2, PPP1R15A, EXOC3, CFAP77, NDST2, CCDC40, KRT36, MED13L, ME2, GABRB1, SEPTIN7P2, DCP1B, TNFAIP8, MAGI2, POLR3G, SLC39A3, SIT1, SUPT5H, SGTA, LOC115110, ANAPC1, SLC25A39, MPRIP,
GPR84, TMPO, SDK1, KRT42P, CLIP2, CACNG2, P2RY11, LACTB, THAP7-AS1, MEGF10, ITPRIP, IREB2, ZNF254, PPP4R3C, CCKAR, SLC8A1-AS1, SNRNP200, EIF4E2, SSTR3, FLYWCH2, MEMO1, MYO15B, SHISA9, GALNT16, VEGFB,
MYH7, CHAT, RAB6A, DHRS11, ZNF544, POTEI, PIK3R3, CHST10, EGFR, CAPZB, PABPC1L2A, LOC541473, KLF5, ADCYAP1R1, ENTR1, LRRIQ3, FASN, MIR412, MYBPC3, ALAD, ZMIZ2, FREM2, ZNF710, CEP85, AMIGO2,
STX1B, RIT2, FBXO10, APOO, USF2, LRSAM1, MICOS13, SH3RF3, DNMT3B, BDKRB1, PCCA, SPATA31C2, FUT6, MMP23A, UVRAG, CNNM4, MAD1L1, SCNN1G, GPATCH8, NELFB, ANKRD23, ADAMTSL4, ACP7, KHSRP, ELOVL1,
ATG4B, NSD2, NUDT5, WASF3, SHANK2, MIR3653, PRR5-ARHGAP8, REEP3, LMF2, DCDC1, DVL3, NLGN4X, AGXT, TMEM107, KCTD2, GPR160, RAMP3, NEK2, APOBR, MAFF, JPH3, LINC00466, CPNE9, STK25, TMEM161B-DT,
KCNC1, FAM9C, HRNR, ECH1, STEAP2, HPCAL4, ZNF23, PABIR2, RNF113B, NOTCH4, TRAF1, SORL1, POR, GUCY2C, TRIM65, S1PR4, LZTS1, NRDE2, HABP2, P2RX5, ARSJ, WDR82, WARS1, SULT4A1, HACD3,
FBLN7, SAMD8, TMEM98, SZRD1, TRAF3, PLK3, CCAR1, TYW1B, APOBEC3F, CAB39, PLA2G2F, AGO2, SZT2, RAB42, ALK, MASP2, ORAI2, TTLL11, SUPT20HL1, ABI2, IWS1, P2RY2, ZDHHC21, ARIH2, PTGFRN,
YBX2, LSM10, LINC01600, PCSK6, SPINDOC, TTR, MARVELD2, ATP2A2, SRMS, GDI1, AKAP8, RPL19, TMCC1, RASSF2, YLPM1, PIWIL2, CDHR4, CYTOR, SLC39A11, MRGPRX2, LOC100133461, SALL2, NUP85, MECOM, LTA,
LGALS4, CXCL14, TIMM17A, RAB19, CEP128, MTMR4, FAM222A-AS1, TIMP1, GNB1, OSBPL2, GAL3ST2, PIGG, PTPRVP, IP6K3, NACC1, MCRIP1, MEOX1, ACOT2, FADS2, POLB, MIDN, RAB35, GJB1, TRPM6, LOC283856,
SERINC2, SYT16, HSD11B1L, MIR338, MIR3065, ITGB6, ZNF783, SIGLEC7, ATP2B3, CHST4, ZNF85, USH2A, CLSPN, FKBP11, NAA10, SLC9B2, IKZF2, SLC22A23, CHIC1, FXYD5, MACROD2, LRP5, PLEKHG4, SULT2A1, TTYH2,
NOP10, SSR4, HPCAL1, DOCK10, GTPBP3, PIK3CG, RPLP2, G6PD, DNAI7, MMP17, TLR6, SNORD115-15, GPR137C, PRPSAP1, TMED6, IMPA2, LRRC41, CCDC62, RICTOR, SCRN1, SMARCAD1, COL16A1, NCSTN, MIR369, SFI1,
ZNF555, RGPD5, MTMR6, ABHD12, SLC6A8, RABEP2, ZBTB46, ZNF137P, BNC2, PCDH15, BAG6, FREM1, CLEC16A, DAB1, KLHL29, TNFRSF1B, PRPH2, SBK2, WNT7A, ITIH6, BDH1, PCGF6, KDELR1, IGSF23, MIR5095,
SCAP, TMEM53, MATCAP1, RAB31, BCKDK, FAH, CARMN, TNFRSF13B, RBM38, CLSTN2, FGF14, OBSL1, DUSP22, SLC61A1, ZNF831, ZC3H12B, MAGEA5P, ZNF587, MAX, LIPE-AS1, XYLT2, USP40, LOC339298, LOC100506172, MIR4635,
DIPK1C, TIPE2, WBP2NL, SEC14L6, EYA4, CDK10, ANKRD6, LYRM2, ITGA7, CCDC125, FAM90A25P, LINC00333, LOC100533997, CATSPERD, BDNF, SNAI3, PGCKA1, CDR2L, EIF2S2, CDCA4, ARHGEF37, ZSCAN21, SEPTIN10, TM9SF1, TSPEAR,
ETFB, TDRD9, DENND4C, POLR3H, FLOT2, COL18A1-AS1, IL20RB, SMIM21, LOC100133286, TRIM24, GRB7, RIMKLB, RBM15, GABRB2, LRWD1, DDX52, RNASEH2B, RNASEH2B-AS1, GABRA3, CYP11A1, CNOT10, FCER2, PIGC, DAGLB, ADAM9,
RHOU, KREMEN1, KCNJ14, ZNF32, PNLDC1, KIF13A, STMP1, SCN5A, LEF1, FAAH, GRIK1, HIF3A, MTNR1B, SOCS2-AS1, CRAMP1, SDHC, STING1, GASK1A, IGSF3, LOC100130872, SEPTIN14, LOC442028, MAPK7, ARHGEF10, ERBB4,
PCDHB3, LIMS2, ADRB1, LRRC8A, DMAP1, DAP, CHTOP, NLRP2, TRAPPC6A, TMEM120B, COL8A2, NAF1, FZD5, EDF1, ITGB2, LATS2, UBE2K, SMAD3, EEF1AKMT2, TBCE, GRK4, BBS4, DNAAF3, KCNG1, TMSB15B,
AP3D1, PGBD4, IZUMO1, ERG, BRAF, AXIN2, POU2AF1, CEP41, SLC2A3, TTC23L, ARHGAP15, SAMD10, MIR4751, NYX, SMAD5, LOC150935, ATF5, GRN, ANKRD13B, EHD1, WFIKKN2, RAMP1, DUSP2, ADAM11, CHPF,
MIR199B, MIR3154, ESYT2, PPA2, RAB11FIP4, ABCG1, HAUS8, TOP3A, LOC284865, CROCCP3, NR2F2-AS1, FCN2, DBN1, PIGT, CCND2, ZNF32-AS3, GTSE1-DT, IL17RA, DPP9, ZNF276, ADGRF3, HLCS, CRMA, CTTN, PPM1H,
MAST1, DNM3, PCNT, LOC100294362, ABCC6, DNER, NPTN, LAMA1, DNMT3A, CARS2, PABIR3, AMZ1, TEKT3, PER2, LOC149950, MAPK8IP3, ZC3H18, ATP6AP2, PUDP, ZNF844, KIF14, RBM44, INSR, JAK2, LINC00710,
COQ7, GTF2IRD1, KIF3A, KCNK13, MYH15, QTMAN, DKK3, LYSMD1, MDGA2, ZNF346, ALDH1L1, IQCN, LHFPL6, WDR17, WWC3, SHISAL1, LARS2, HEATR4, RSU1P2, INTS10, MTG1, TUBA1A, USP27X-DT, SURF6, SGK1,
RER1, FAM110B, CORO1A, POLR3D, DDX21, EIF3C, USP42, PRR12, PTPRQ, SMAD9, CCDC180, BAX, EXOSC5, KLF17, VENTXP1, GRM6, KANK1, VAV1, RNF122, MIR4500HG, SORBS1, LSM12, MIS12, SNX5, EIF4H,
PHF8, CPLX3, VPS51, LINC00847, AR, HEIH, ASB7, PHLPP1, ERC1, EPPK1, ADGRG7, PLXDC2, E2F3, ITPRID2, CEP15, LRIG3, ZBTB14, ASAP2, SLCO1B3, HDAC1, PBX4, RUBCN, CAPRIN1, STK32B, SRGAP2,
SACK1G, HJURP, RAC3, AKAP10, PRDM4, SH2B3, CARD14, SFXN4, CDK17, PEDS1, SYMPK, MGRN1, CDK2AP2, SPACDR, CDC42EP2, LAMB3, ADAMTS16, MAGEA6, DDX11, NIBAN3, NMRK2, SLC22A31, PSG9, OCLN, NLK,
SFMBT2, ARHGAP23, VPS13D, FGD6, SETD1A, HDAC5, CNPY1, ATF7, FARSA, ADK, PCNX3, NR1H2, YY2, FPGT, CXADRP3, C1orf141, MKNK1-AS1, BCAS3, GPATCH1, DAPK1, AP2B1, CDHR2, TRAPPC10, KMT2A, ARRB2,
TERT, ZNF275, SLC35A4, ECHS1, ARL2, HS3ST3A1, GARRE1, ACTN4, C3orf70, DBNDD1, TALDO1, CLDN11, MRPL42, C20orf203, TRAC, TRMT2B, PROSER2, BTD, SPOCD1, INTS9, SLC41A1, TMEM37, STAT2, SLF1, ELF5,
RSPH6A, TMC6, METTL9, GCN1, SOSTDC1, MANBAL, ZNF641, UCMA, BSN, RTEL1-TNFRSF6B, ZNF687, KLHL6, TTC31, TTC39B, FBXL7, NADSYN1, RASSF6, PRKN, DIO3, GLB1, CREB5, DOK5, ZFP82, MTMR12, SMARCB1,
GCDH, AP4E1, TMEM254-AS1, GHR, KLHL34, VWA3A, HGS, SPHK2, ATF3, PRR22, TRIM25, DEXI, USP46, RTEL1, ZNF582, CC2D1B, KRABD5, DHRS7B, SLC35A2, EBF2, CDH20, TEAD1, UGT1A8, UGT1A9, SLC22A20P,
UGT1A7, UGT1A5, UGT1A4, UGT1A6, UGT1A3, UGT1A10, INPP5K, UGT1A1, ASB6, FBXO25, SPNS2, ANKRD52, FLJ40288, MSANTD1, CECR2, HERC2, BRAT1, WNT1, VKORC1, C1QC, WDR20, CDX1, ANKS3, LIN9, KATNIP,
TBCK, RASAL1, MAPK12, NOB1, LAT2, ZSCAN25, KIF5B, PABPC4, KLK4, DOCK3, HNRNPH1, SLITRK3, PSMG2, MARCHF6, MORC2-AS1, CADPS2, PPP1R16B, TMEM14C, CCDC88C, CLUH, CDK11B, HSPB2, MCM3, LIPA, NPEPL1,
MRAS, CPAMD8, VASP, TPP2, PGC, PCSK9, RCBTB1, KRT72, PREX1, C8orf76, PHAF1, SIRT1, KRT8, RTF1, MBD3, LOC100132077, HSPB2-C11orf52, MYO9B, BMP15, PRXL2A, PNLIPRP2, CCT6A2P, ARHGAP4, SNX29P1, RAB26,
NUDCD3, IRAG1-AS1, SLC6A1, RGS10, LINC01550, TOGARAM2, REXO6P, CENPBD1P, DYRK1A, C10orf53, PRR14, PHF2, PPP1R8, MIR7-3, MIR7-3HG, GREP1, ZNF439, ZNF326, ZNF717, KLHL1, DIABLO, GUSBP1, FAM187A, ZNF317, ST8SIA5,
ZCCHC2, PHETA1, ITFG1, PPFIA2, LMF1, ABHD4, SCRIB, LPO, DRAP1, SMARCA4, DHTKD1, VPS33A, APOBEC3D, CTNS, SELENOK, FAM66B, SEC61A2, TAF4, TPSB2, LINC00856, KAZN, ABCC4, SMAD6, PLCB4, EIF4E3,
EMX2, NCLN, LOC729966, MPPED1, KCNJ12, DSN1, TBL2, SLC16A10, ERLEC1, RGPD6, PPP6R3, DUSP9, COQ3, MISP, MAMDC4, C12orf76, ACER3, STAU2-AS1, WIPI1, CYP46A1, HCCAT5, PLXNA3, MUC20, PRMT2, IFT38,
SLC16A8, FAM76B, LOC100128573, PRSS27, HHLA1, RSPO4, ASPNAT, TRPC4, MICALL1, BAHD1, POMGNT1, EBF1, CKAP5, FAM151A, IDS, TRIP12, TMEM51, RCN3, PRDM12, DIP2C-AS1, ZC3H11A, SLC24A1, RHOA, ASCC2, VAC14,
ADCY10P1, HERC1, RIPOR2, LRRC37A11P, RRP7BP, MKX, RRP12, TNFAIP2, RGS7, ILDR1, C1orf159, MIR4695, PLAT, MCPH1, LRP10, PRUNE1, SLC25A40, JMJD6, LIMS1, GDF6, DNAJC5, ACTL8, SLC7A8, SGCD, CACNB1,
DMKN, RBPMS2, CEP76, NBR2, PARS2, TRIM31, NMBR, LHPP, NMT2, SSTR2, INTS6L, ABCC11, SPATA31F1, SETX, TMC8, TMIGD2, CNN1, ATG4D, INPP5E, TUSC3, SBF1, AIRN, CRIP1
